# Eprosartan Action Pathway

Organism: Mus musculus
Source: PathWhiz, Enrichment Map gene sets
Note: members projected from human orthologs

Genes (6):
Ace, Agt, Agtr1a, Gnaq, Gnb1, Gng2

Identifier: PW000279
